Organism: Homo sapiens
Source: Harmonizome dataset GO Biological Process Annotations 2015
Set type: biological process

Genes (41):
ACTA1 AFG3L2 BIN3 CACNA1S CACNA2D2 CACNB4 CAV2 CHRNB1 CXADR DMD DNER FLNC GPX1 HOMER1 KEL LEF1 MYH11 MYH6 MYL2 MYOD1 MYOG MYORG NEXN P2RX2 PPP3CA
PTCD2 RYR1 SGCB SKI SLC8A1 SMO STAC3 TCAP TMTC3 TTN UCHL1 VEGFA WFIKKN1 WFIKKN2 WNT10B XK

Set: muscle fiber development
The process whose specific outcome is the progression of the muscle fiber over time, from its formation to the mature structure. In skeletal muscle, fibers are formed by the maturation of myotubes. They can be classed as slow, intermediate/fast or fast. (Gene Ontology, GO_0048747)
Link: http://amigo.geneontology.org/amigo/term/GO:0048747
